Organism: Homo sapiens
Source: DisGeNET, all sources
Class: Neoplastic Process

Score below 0.1, mostly text-mined (13):
GAPDH, CDK8, EGFR, ENO1, HDAC1, IRF3, MMP7, SP1, VEGFA, SMUG1, SAGE1, MALAT1, MIR21

Disease: Stage I Lung Cancer AJCC v8
UMLS: C4526713
